Organism: Danio rerio
Source: Alliance of Genome Resources disease annotations
Evidence codes: IEA electronic annotation

Associated genes (3):
- bmp4 (bone morphogenetic protein 4): implicated via orthology, IEA based on BMP4 (Hsa)
- mmp9 (matrix metallopeptidase 9): marker via orthology, IEA based on MMP9 (Hsa)
- tbx18 (T-box transcription factor 18): implicated via orthology, IEA based on TBX18 (Hsa)

Disease: congenital anomalies of the kidney and urinary tract 2
A congenital anomalies of the kidney and urinary tract that has material basis in heterozygous mutation in the TBX18 gene on chromosome 6q14.
Identifier: DOID:0080207
Synonyms: CAKUT2; congenital anomalies of kidney and urinary tract 2; Hydronephrosis Due To Pujo; MCRD; Multicystic Renal Dysplasia, Bilateral; pelvi-ureteric junction obstruction
Parent terms: is a congenital anomalies of the kidney and urinary tract; is a ureteropelvic junction obstruction; is a hydronephrosis; is a ureteral obstruction; is a Multicystic Dysplastic Kidney
